Organism: Danio rerio
Source: Alliance of Genome Resources disease annotations
Evidence codes: IEA electronic annotation

Associated genes (6):
- pld1a (phospholipase D1a): implicated via orthology, IEA based on PLD1 (Hsa)
- pld2 (phospholipase D2): implicated via orthology, IEA based on SPO14 (Sce)
- mthfd1b (methylenetetrahydrofolate dehydrogenase (NADP+ dependent) 1b): implicated via orthology, IEA based on MTHFD1 (Hsa)
- si:ch211-168k14.2 (si:ch211-168k14.2): implicated via orthology, IEA based on SPO14 (Sce)
- pld1b (phospholipase D1b): implicated via orthology, IEA based on PLD1 (Hsa), SPO14 (Sce)
- mthfd1a (methylenetetrahydrofolate dehydrogenase (NADP+ dependent) 1a, methenyltetrahydrofolate cyclohydrolase, formyltetrahydrofolate synthetase): implicated via orthology, IEA based on MTHFD1 (Hsa)

Disease: developmental cardiac valvular defect
A physical disorder that has material basis in homozygous or compound heterozygous mutation in the PLD1 gene on chromosome 3q26.
Identifier: DOID:0080633
Synonyms: cardiac valvular dysplasia 1; CVDP1; PLD1-related condition; PLD1-RELATED DISORDERS
Parent terms: is a Cardiac Valvular Dysplasia
